Organism: Mus musculus
Source: Enrichr library MGI Mammalian Phenotype 2017
Set type: genes associated with a phenotype

Genes (89):
- Alox5 (arachidonate 5-lipoxygenase)
- Arhgef1 (Rho guanine nucleotide exchange factor 1)
- Asxl1 (ASXL transcriptional regulator 1)
- B4galt1 (UDP-Gal:betaGlcNAc beta 1,4- galactosyltransferase, polypeptide 1)
- Bcl2a1a (B cell leukemia/lymphoma 2 related protein A1a)
- Bcr (BCR activator of RhoGEF and GTPase)
- Btk (Bruton agammaglobulinemia tyrosine kinase)
- C5ar1 (complement component 5a receptor 1)
- Cav1 (caveolin 1, caveolae protein)
- CCL13
- Ccr1 (C-C motif chemokine receptor 1)
- Cd14 (CD14 antigen)
- Cd177 (CD177 antigen)
- Cd44 (CD44 antigen)
- Cd47 (CD47 antigen (Rh-related antigen, integrin-associated signal transducer))
- Cebpe (CCAAT/enhancer binding protein epsilon)
- Clcn3 (chloride channel, voltage-sensitive 3)
- Clec12a (C-type lectin domain family 12, member a)
- Clec4n (C-type lectin domain family 4, member n)
- Csf3 (colony stimulating factor 3 (granulocyte))
- Csf3r (colony stimulating factor 3 receptor)
- Cttn (cortactin)
- Cxcl5 (C-X-C motif chemokine ligand 5)
- Cxcr2 (C-X-C motif chemokine receptor 2)
- Cyba (cytochrome b-245, alpha polypeptide)
- Cybb (cytochrome b-245, beta polypeptide)
- Edil3 (EGF-like repeats and discoidin I-like domains 3)
- Lbp (lipopolysaccharide binding protein)
- Entpd1 (ectonucleoside triphosphate diphosphohydrolase 1)
- Fastk (Fas-activated serine/threonine kinase)
- Fcgr2b (Fc receptor, IgG, low affinity IIb)
- Ffar2 (free fatty acid receptor 2)
- Fgg (fibrinogen gamma chain)
- G6pc3 (glucose 6 phosphatase, catalytic, 3)
- Git2 (GIT ArfGAP 2)
- Gja1 (gap junction protein, alpha 1)
- Gnai2 (G protein subunit alpha i2)
- Hck (Hck proto-oncogene, Src family tyrosine kinase)
- Hspb1 (heat shock protein family B (small) member 1)
- Hvcn1 (hydrogen voltage-gated channel 1)
- Il1r1 (interleukin 1 receptor, type I)
- Il6 (interleukin 6)
- Inpp5d (inositol polyphosphate-5-phosphatase D)
- Itgal (integrin alpha L)
- Itgam (integrin alpha M)
- Itgb2 (integrin beta 2)
- Jdp2 (Jun dimerization protein 2)
- Mpp1 (membrane protein, palmitoylated)
- Kmt2e (lysine (K)-specific methyltransferase 2E)
- Ltb4r1 (leukotriene B4 receptor 1)
- Mir223 (microRNA 223)
- Mmp9 (matrix metallopeptidase 9)
- Mpo (myeloperoxidase)
- Myd88 (myeloid differentiation primary response gene 88)
- Ncf1 (neutrophil cytosolic factor 1)
- Ncf4 (neutrophil cytosolic factor 4)
- Nfe2l2 (nuclear factor, erythroid derived 2, like 2)
- Nos1 (nitric oxide synthase 1, neuronal)
- Padi4 (peptidyl arginine deiminase, type IV)
- Pglyrp1 (peptidoglycan recognition protein 1)
- Pik3cg (phosphatidylinositol-4,5-bisphosphate 3-kinase catalytic subunit gamma)
- Pilra (paired immunoglobin-like type 2 receptor alpha)
- Pla2g10 (phospholipase A2, group X)
- Plac8 (placenta-specific 8)
- Plau (plasminogen activator, urokinase)
- Plaur (plasminogen activator, urokinase receptor)
- Pld2 (phospholipase D2)
- Pram1 (PML-RAR alpha-regulated adaptor molecule 1)
- Prkcd (protein kinase C, delta)
- Prtn3 (proteinase 3)
- Rab27a (RAB27A, member RAS oncogene family)
- Rac2 (Rac family small GTPase 2)
- Rap1a (Rap1a member of RAS oncogene family)
- Rasgrp2 (RAS, guanyl releasing protein 2)
- Rasgrp4 (RAS guanyl releasing protein 4)
- S100a9 (S100 calcium binding protein A9 (calgranulin B))
- Sell (selectin, lymphocyte)
- SERPINB1
- Sftpd (surfactant associated protein D)
- Siglece (sialic acid binding Ig-like lectin E)
- Slc37a4 (solute carrier family 37 (glucose-6-phosphate transporter), member 4)
- Srr (serine racemase)
- Sstr4 (somatostatin receptor 4)
- St6gal1 (beta galactoside alpha 2,6 sialyltransferase 1)
- Stx11 (syntaxin 11)
- Syk (spleen tyrosine kinase)
- Tax1bp1 (Tax1 (human T cell leukemia virus type I) binding protein 1)
- Tnf (tumor necrosis factor)
- Lcp1 (lymphocyte cytosolic protein 1)

Gene list: MP:0002463 abnormal neutrophil physiology
